# nicotinamide nucleotide metabolic process

Organism: Macaca mulatta
Source: Gene Ontology annotations
Aspect: biological process
Evidence codes: IEA electronic annotation

The chemical reactions and pathways involving nicotinamide nucleotides, any nucleotide that contains combined nicotinamide.

Genes annotated directly (1):
- NAXE (NAD(P)HX epimerase): involved in, IEA

Further genes annotated to more specific terms (92):
A0A1D5R147, ADPGK, AFMID, ALDH1L1, ALDH1L2, ALDOA, ALDOB, ALDOC, ASPDH, BPGM, ENO1, ENO2, ENO3, ENO4, F7H566, FMO2, G6PD, GAPDH, GAPDHS, GCK, GOT1, GOT2, GPD1L, GPD2, GPI,
H6PD, HAAO, HK1, HK2, HK3, HKDC1, IDH1, IDH2, IDNK, KMO, KYNU, LOC694593, LOC696959, LOC704249, LOC710798, LOC714548, MDH1, MDH1B, MDH2, ME1, NADK, NADK2, NADSYN1, NAMPT, NAPRT,
NMNAT1, NMNAT2, NMNAT3, NMRK2, NNMT, NNT, NOCT, NUDT12, PARP14, PARP6, PC, PFKFB2, PFKL, PFKM, PFKP, PGAM1, PGAM2, PGD, pgi, PGK1, PGK2, PGLS, PKLR, PKM, PNP,
PRPS2, QPRT, RBKS, RPE, RPIA, SARM1, SHPK, SLC25A11, SLC25A12, SLC25A13, SLC25A18, SLC25A22, TALDO1, TKT, TPI1, UCP2, VCP

Identifier: GO:0046496
Synonyms: nicotinamide nucleotide metabolism
Parent terms: is a nucleotide metabolic process; is a pyridine-containing compound metabolic process
Child terms with annotated genes: glycolytic process (37); NADP+ metabolic process (26); nicotinamide nucleotide biosynthetic process (16); NAD+ metabolic process (36)
